Avahi laniger: curated Gene Ontology annotations
Source: UniProt-GOA
Evidence codes: ISS sequence or structural similarity

mitochondrial inner membrane (cellular component, GO:0005743)
- MT-CYB (Cytochrome b): located in, ISS
- MT-ND4L (NADH-ubiquinone oxidoreductase chain 4L): located in, ISS

respiratory chain complex I (cellular component, GO:0045271)
- MT-ND4L: part of, ISS

NADH dehydrogenase (ubiquinone) activity (molecular function, GO:0008137)
- MT-ND4L: enables, ISS
